pharyngeal arch artery morphogenesis
Sus scrofa, Gene Ontology annotations

The process in which the anatomical structures of a pharyngeal arch artery is generated and organized. The pharyngeal arch arteries are a series of six paired embryological vascular structures, the development of which give rise to several major arteries, such as the stapedial artery, the middle meningeal artery, the internal carotid artery and the pulmonary artery.

Identifier: GO:0061626
Parent terms: is a artery morphogenesis; part of pharyngeal system development
Aspect: biological process
Evidence codes: IEA electronic annotation

Genes annotated directly (3):
- EDNRA (endothelin receptor type A): involved in, IEA
- HES1 (hes family bHLH transcription factor 1): involved in, IEA
- EDN1 (endothelin 1): involved in, IEA
